GO term: protein binding (part 13 of 22)
Species: Mus musculus
Database: Gene Ontology annotations
Description: Binding to a protein.
Identifier: GO:0005515
Synonyms: protein amino acid binding
Parent terms: is a binding
Child terms with annotated genes: SNARE binding (113); opsonin binding (22); complement binding (26); farnesylated protein binding (1); G-protein alpha-subunit binding (43); fibronectin binding (40); p53 binding (76); opsin binding (5); dystroglycan binding (14); signaling receptor binding (1476); calmodulin binding (125); lamin binding (18); profilin binding (12); beta-catenin binding (115); cytoskeletal protein binding (1001); transcription factor binding (654); Wnt-protein binding (30); growth factor binding (144); enzyme binding (2388); protein domain specific binding (804); cytokine binding (146); clathrin binding (51); cyclin binding (35); hemoglobin binding (10); GTP-dependent protein binding (27); beta-2-microglobulin binding (26); kininogen binding (4); heat shock protein binding (155); translation initiation factor binding (38); G-protein beta-subunit binding (26); G-protein gamma-subunit binding (3); haptoglobin binding (4); ubiquitin-like protein binding (115); copper-dependent protein binding (3); GTPase activating protein binding (21); apolipoprotein binding (18); very-low-density lipoprotein particle binding (5); inhibin binding (5); nodal binding (5); co-receptor binding (12); histone binding (163); identical protein binding (2563); X11-like protein binding (1); ATP-dependent protein binding (12); laminin binding (32); proteoglycan binding (53); angiostatin binding (4); phosphatidylinositol 3-kinase binding (43); insulin binding (5); insulin receptor substrate binding (15); transmembrane transporter binding (179); S100 protein binding (14); bone sialoprotein binding (1); alpha-catenin binding (12); gamma-catenin binding (14); dynein light chain binding (12); dynein heavy chain binding (15); dynein intermediate chain binding (40); TRAIL binding (3); SMAD binding (87)
Aspect: molecular function
Further genes annotated only to more specific terms: 3836
Evidence codes: IDA direct assay; IGI genetic interaction; IMP mutant phenotype; IPI physical interaction; ISS sequence or structural similarity

Genes annotated directly, continued:
- Ndufv1: enables, IPI with Dnajc15 (has input Dnajc15) PMID:23530063; IPI with Rab5if PMID:31536960
- Neb: enables, IPI with Klhl40 (has input Klhl40) PMID:24960163
- Necab3: enables, IPI with Apba2 (has input Apba2) PMID:10833507; IPI with Nek2 (has input Nek2) PMID:14697346
- Necap1: enables, IPI with Ap2a1 PMID:14555962; IPI with Ap1g1 PMID:14555962; IPI with UniProtKB:O00291 PMID:17762867; IPI with UniProtKB:O08838 PMID:17762867; 8 more
- Nectin1: enables, IPI with Nectin3 PMID:12826663; IPI with Frmd6 (has input Frmd6) PMID:22512338
- Nectin2: enables, IPI with Nectin3 (has input Nectin3) PMID:12759359; IPI with Cd226 (has input Cd226) PMID:15752754; IPI with UniProtKB:A0A1B0GS01 PMID:26755705
- Nectin3: enables, IPI with Nectin1 PMID:12826663
- Nedd4: enables, IPI with Grb10 PMID:10446181; IPI with Ndfip1 (has input Ndfip1) PMID:11042109; IPI with Bean1 (has input Bean1) PMID:11042109; IPI with Wbp1 PMID:11042109; 18 more
- Nedd4l: enables, IPI with Grk2 (has input Grk2) PMID:17544362; IPI with Scnn1b (has input Scnn1b) PMID:17544362; IPI with Raf1 PMID:19380724; IPI with Tsc22d3 PMID:19380724; 2 more
- Nedd8: enables, IPI with Ahr (has input Ahr) PMID:12215427; IPI with UniProtKB:A0A0F6B423 PMID:27822540
- Nedd9: enables, IPI with Sh2d3c PMID:20956287; IPI with Cttn PMID:24574519; IPI with Ptk2 PMID:25059660
- Nefl: enables, IPI with Myo5a (has input Myo5a) PMID:12403814; IPI with Ndel1 (has input Ndel1) PMID:15208636; IPI with Arhgef28 (occurs in spinal cord; has input Arhgef28) PMID:16236762; IPI with Trim2 PMID:18687884
- Nek2: enables, IPI with Hmga2 (has input Hmga2) PMID:14668482; IPI with Necab3 (has input Necab3) PMID:14697346
- Nek7: enables, IPI with Anks3 PMID:26188091; IPI with Nlrp3 (occurs in macrophage) PMID:26642356; IPI with Nlrp3 PMID:26814970; IPI with UniProtKB:Q96P20 PMID:26814970
- Nek8: enables, IPI with Pkd2 PMID:18235101; IPI with UniProtKB:O89019 PMID:21565611; IPI with UniProtKB:O89019 PMID:22687244; IPI with Anks3 PMID:25671767; 2 more
- Nelfa (negative elongation factor complex member A, Whsc2): enables, IPI with Nelfb PMID:26010750
- Nelfb: enables, IPI with Nelfe PMID:26010750; IPI with Nelfa PMID:26010750; IPI with Nelfcd PMID:26010750
- Nelfcd: enables, IPI with Kat8 PMID:17335777; IPI with Nelfb PMID:26010750
- Nelfe (negative elongation factor complex member E, Rdbp): enables, IPI with Hsp90ab1 PMID:22579285; IPI with Nelfb PMID:26010750
- Nell2: enables, IPI with Nicol1 PMID:37095084
- Nemp1: enables, IPI with Ran PMID:25946333; IPI with Ran (occurs in nuclear envelope) PMID:25946333
- Nenf: enables, IPI with Park7, Pink1 PMID:31536960
- Neo1: enables, IPI with Cdon (has input Cdon) PMID:15520228; IPI with UniProtKB:Q6NW40 PMID:25938661; IPI with UniProtKB:Q9HD67 PMID:26651291; IPI with Myo10 PMID:17237772
- Nes: enables, IPI with Sox2 (has input Sox2) PMID:23447615
- Net1: enables, IPI with Magi1 PMID:11350080
- Neto1: enables, IPI with Grin2a PMID:19243221; IPI with Dlg3 PMID:19243221; IPI with UniProtKB:P78352 PMID:19243221; IPI with UniProtKB:Q00959 PMID:19243221; 7 more
- Neu1: enables, IPI with Ctsa (has input Ctsa) PMID:9425240
- Neurl1a: enables, IPI with Rbx1 (has input Rbx1) PMID:14960280; IPI with Dll1 PMID:17003037; IPI with Dll1, Dll4 PMID:19723503; IPI with Cpeb3 PMID:22153079; 1 more
- Neurl1b: enables, IPI with Dll1 PMID:17003037
- Neurl2 (neuralized E3 ubiquitin protein ligase 2): enables, IPI with Elob (has input Elob) PMID:14960280; IPI with Rbx1 (has input Rbx1) PMID:14960280; IPI with Ctnnb1 (has input Ctnnb1) PMID:14960280
- Neurl4: enables, IPI with Herc2 (has input Herc2) PMID:26355680; IPI with Lrrk2 (has input Lrrk2) PMID:26355680
- Neurod1: enables, IPI with Rb1 (has input Rb1) PMID:15701640; IPI with Rbl1 (has input Rbl1) PMID:15701640; IPI with Tcf3 (has input Tcf3) PMID:18388149; IPI with Atoh8 PMID:18560595; 4 more
- Neurod2: enables, IPI with Tcf3 (has input Tcf3) PMID:18214987; IPI with Tcf4 (has input Tcf4) PMID:18214987; IPI with Tcf12 (has input Tcf12) PMID:18214987; IPI with Tcf3 PMID:18214987; 3 more
- Neurog1: enables, IPI with Eya1 (has input Eya1) PMID:22513373; IPI with Six1 (has input Six1) PMID:22513373
- Neurog2: enables, IPI with Olig2 (has input Olig2) PMID:15655114
- Neurog3: enables, IPI with Atoh8 PMID:18560595
- Nf1: enables, IPI with Cav1 (has input Cav1) PMID:16405917
- Nf2: enables, IPI with Ctnnb1 (has input Ctnnb1) PMID:12695331; IPI with PR:O88643 (has input PR:O88643) PMID:14580336; IPI with Grb2 (has input Grb2) PMID:16405865; IPI with UniProtKB:O95835 (occurs in ruffle; occurs in lamellipodium) PMID:25026211; 1 more
- Nfasc: enables, IPI with Myoc PMID:23897819; IPI with Slitrk1 PMID:36085162
- Nfatc1: enables, IPI with UniProtKB:Q913V3-PRO_0000278754 PMID:15380363; IPI with Hdac3 (occurs in osteoblast; has input Hdac3) PMID:19463978; IPI with Dvl1 PMID:21880741; IPI with Tle6 PMID:23990468
- Nfatc2: enables, IPI with Homer3 PMID:18218901; IPI with Rara PMID:19752193; IPI with UniProtKB:Q86Y07-1 PMID:23105117; IPI with Tbx21 PMID:23616576; 2 more
- Nfatc2ip: enables, IPI with Nfatc2 (has input Nfatc2) PMID:8943202
- Nfatc3: enables, IPI with Dnajb6 (has input Dnajb6) PMID:16260608; IPI with Stat3, Nfatc4 PMID:19538478
- Nfatc4: enables, IPI with Stat3, UniProtKB:P97305 PMID:19538478; IPI with Lpin1 (has input Lpin1) PMID:20385772; IPI with Dvl1 (has input calcium(2+)) PMID:21880741; IPI with Dvl2 PMID:21880741; 2 more
- Nfe2: enables, IPI with Ehmt2 PMID:19822740; IPI with Ciita PMID:20211142; IPI with PR:P45481 (has input PR:P45481) PMID:21558372
- Nfe2l1: enables, IPI with Eif2ak3 (has input Eif2ak3) PMID:14517290; IPI with Auts2 (occurs in nucleus) PMID:34637754
- Nfe2l2: enables, IPI with Pmf1 PMID:11583586; IPI with Keap1 (has input Keap1) PMID:12193649; IPI with Eif2ak3 (has input Eif2ak3) PMID:14517290; IPI with Keap1 (has input Keap1) PMID:14517290; 11 more
- Nfil3: enables, IPI with UniProtKB:Q15327 PMID:20599664; IPI with Nr1d1 PMID:29653076
- Nfix: enables, IPI with UniProtKB:Q02078 PMID:20178747; IPI with Prkcq PMID:20178747; IPI with Mef2a PMID:20178747
- Nfkb1: enables, IPI with Hdac1 (occurs in nucleus) PMID:11931769; IPI with PR:P15307 (has input PR:P15307) PMID:15220916; IPI with Akap8 (occurs in cytoplasm) PMID:19531803; IPI with Rela PMID:20211142; 9 more
- Nfkb2: enables, IPI with Rela PMID:17254973; IPI with Rela PMID:20211142; IPI with Relb PMID:20211142; IPI with Relb PMID:23086447
- Nfkbia: enables, IPI with Trp53 (has input Trp53) PMID:11799106; IPI with Fbxw11 PMID:11896578; IPI with Rela (occurs in cytoplasm) PMID:15102471; IPI with Hdac3 PMID:16371367; 9 more
- Nfkbib: enables, IPI with Rela PMID:12686541; IPI with Rela PMID:15102471; IPI with UniProtKB:P15307 PMID:20740013; IPI with Rela PMID:20740013; 1 more
- Nfkbid: enables, IPI with Relb (occurs in thymocyte; has input Relb) PMID:11931770
- Nfkbie: enables, IPI with Relb PMID:23086447; IPI with Dld (occurs in mitochondrion; occurs in cytosol) PMID:29128334
- Nfkbiz: enables, IPI with Nfkb1 PMID:24948478; IPI with Akirin2 PMID:25107474; IPI with Nqo1 PMID:29934320
- Nfu1: enables, IPI with Hira (has input Hira) PMID:11342215
- Nfx1: enables, IPI with Sertad2 (has input Sertad2) PMID:11331592; IPI with Sertad1 (has input Sertad1) PMID:11331592
- Nfya (nuclear transcription factor-Y alpha): enables, IPI with UniProtKB:P08047 PMID:10393239; IPI with Nr5a1 (has input Nr5a1) PMID:12730328
- Ngb: enables, IPI with Ubc (has input Ubc) PMID:22079573; IPI with Atp1b1 (has input Atp1b1) PMID:22079573; IPI with Syt1 (has input Syt1) PMID:22079573; IPI with Dvl1 (has input Dvl1) PMID:22079573; 6 more
- Ngef: enables, IPI with Cdk5r1 PMID:17143272
- Ngfr: enables, IPI with Zfp110 PMID:10545116; IPI with PR:Q921B4 (has input PR:Q921B4) PMID:11750124; IPI with UniProtKB:Q921B4 PMID:11750124; IPI with Zfp110 PMID:15668238; 5 more
- Ngly1 (N-glycanase 1): enables, IPI with Rad23b PMID:15358861; IPI with Vcp PMID:16709668; IPI with Amfr (occurs in endoplasmic reticulum) PMID:16709668; IPI with Vcp PMID:17496150; 1 more
- Nhej1: enables, IPI with Cyren PMID:30017584
- Nherf1: enables, IPI with PR:Q60825 (has input PR:Q60825) PMID:12780527; IPI with UniProtKB:Q80ZA5-3 PMID:16916513; IPI with Cftr PMID:21976599; IPI with Slc26a6 PMID:21976599; 2 more
- Nherf2 (NHERF family PDZ scaffold protein 2): enables, IPI with Sry (has input Sry) PMID:10410901; IPI with Trpv5 PMID:15665527; IPI with Pten PMID:16456542; IPI with Pdgfrb PMID:16456542; 1 more
- Nherf4: enables, IPI with UniProtKB:Q60825 PMID:11099500; IPI with Slc26a3 PMID:22627094
- Nhlh2: enables, IPI with Sirt1 PMID:22169038
- Nhlrc1: enables, IPI with Agl (has input Agl) PMID:17908927
- Nhp2: enables, IPI with Hmbox1 (part of telomerase activity; part of telomere maintenance via telomerase) PMID:23685356
- Nicol1: enables, IPI with Nell2 PMID:37095084
- Nid1: enables, IPI with PR:Q61092 (has input PR:Q61092) PMID:11733994; IPI with UniProtKB:P02468 PMID:12931195; IPI with UniProtKB:P02468 PMID:23948589; IPI with Svep1 PMID:36792666; 1 more
- Nid2: enables, IPI with PR:P02468 (has input PR:P02468) PMID:12243745; IPI with Fbln2 (has input Fbln2) PMID:12243745; IPI with Hspg2 (has input Hspg2) PMID:12243745; IPI with UniProtKB:P02462 PMID:12243745; 4 more
- Nif3l1: enables, IPI with Cops2 PMID:12522100; IPI with UniProtKB:P61203 PMID:12522100
- Nin (ninein): enables, IPI with Dsp PMID:17227889; IPI with Cep120 (has input Cep120) PMID:17920017
- Nipa2: enables, IPI with Fam241b (has input Fam241b) PMID:11591653
- Nipbl: enables, IPI with Zfp609 PMID:28041881; IPI with Brd4 PMID:29379197
- Nipsnap1: enables, IPI with App (occurs in brain; has input App) PMID:20497468; IPI with Tomm22 (occurs in brain; has input Tomm22) PMID:20497468; IDA (part of sensory perception of pain; occurs in spinal cord; occurs in synaptic membrane; has input Pnoc) PMID:22311985
- Nkd1: enables, IPI with Dvl3 PMID:11274398; IPI with UniProtKB:P51140 PMID:11356022; IPI with UniProtKB:Q06190-2 PMID:15687260
- Nkx1-2: enables, IPI with Hipk2 PMID:9748262
- Nkx2-1: enables, IPI with Gata6 (has input Gata6) PMID:11733512; IPI with Arhgef3 (has input Arhgef3) PMID:14970209; IPI with Wwtr1 (has input Wwtr1) PMID:14970209; IPI with Cebpa (has input Cebpa) PMID:18632661; 1 more
- Nkx2-2: enables, IPI with Olig2 (has input Olig2) PMID:14573534; IPI with Tle3 (has input Tle3) PMID:17202186
- Nkx2-5 (NK2 homeobox 5): enables, IPI with Tbx5 (has input Tbx5) PMID:11572777; IPI with Tbx2 (has input Tbx2) PMID:12023302; IPI with Hand2 (has input Hand2) PMID:12392994; IPI with Gata4 PMID:12845333; 12 more
- Nkx3-1: enables, IPI with Fem1b (has input Fem1b) PMID:18816836
- Nlgn1: enables, IPI with UniProtKB:O14522 PMID:19816407; IPI with UniProtKB:P97924-6 PMID:26078884; IPI with UniProtKB:P97924-5 PMID:31801062; IPI with Dscam PMID:34848499; 1 more
- Nlgn2 (neuroligin 2): enables, IPI with UniProtKB:O14522 PMID:19816407; IPI with Nrxn1 PMID:23358245; IPI with Mdga2 PMID:23358245; IPI with Mdga1 PMID:23358245; 4 more
- Nlk: enables, IPI with Hipk2 PMID:15082531; IPI with Mef2a PMID:17785444
- Nlrc3: enables, IPI with Traf6 (has input Traf6) PMID:22863753
- Nlrc4: enables, IPI with Casp1 PMID:22885697; IPI with Naip5 PMID:23765277; IPI with Casp1 PMID:26449474; IPI with Naip5 PMID:26449474; 3 more
- Nlrp12: enables, IPI with Traf3 (has input Traf3) PMID:22503542; IPI with UniProtKB:P0DTD1-PRO_0000449623 PMID:33372854
- Nlrp1a: enables, IPI with Nod2 PMID:18511561
- Nlrp3: enables, IPI with Gbp5 PMID:22461501; IPI with Eif2ak2 PMID:22801494; IPI with Pycard PMID:22801494; IPI with Pycard PMID:23143333; 9 more
- Nlrp4f: enables, IPI with Ooep PMID:31575650; IPI with Tle6 PMID:31575650
- Nlrp5 (NLR family, pyrin domain containing 5): enables, IPI with Khdc3 (occurs in egg cell; has input Khdc3) PMID:18057100; IPI with Khdc3 (has input Khdc3) PMID:18057100; IPI with Ooep (has input Ooep) PMID:18804437; IPI with Khdc3 (has input Khdc3) PMID:18804437; 6 more
- Nlrp6: enables, IPI with Dhx15 PMID:26494172; IPI with UniProtKB:O43143 PMID:26494172; IPI with UniProtKB:Q7Z434-1 PMID:26494172
- Nlrp9b: enables, IPI with Ooep (has input Ooep) PMID:32413845; IPI with Khdc3 (has input Khdc3) PMID:32413845; IPI with Nlrp5 (has input Nlrp5) PMID:32413845
- Nlrx1: enables, IPI with Traf6 (has input Traf6) PMID:21703540
- Nme2: enables, IPI with Itgb1 PMID:15102471
- Nmi: enables, IPI with Irf7 (has input Nmi) PMID:23956435
- Nmrk2: enables, IPI with Itgb1 (has input Itgb1) PMID:10613898
- Noct: enables, IPI with Cnot7 (has input Cnot7) PMID:18625844; IPI with Pan3 (has input Pan3) PMID:18625844; IPI with Pparg PMID:20498072
- Nod1: enables, IPI with Atg16l1 PMID:19898471; IPI with Olfm4 (has input Olfm4) PMID:20534456
- Nod2: enables, IPI with Card9 (has input Card9) PMID:17187069; IPI with Atg16l1 PMID:19966812; IPI with Olfm4 (has input Olfm4) PMID:20534456
- Nodal: enables, IPI with UniProtKB:P0CG37 PMID:12052855; IPI with Cripto PMID:12052855; IPI with Lefty1 PMID:15062104
- Nol3: enables, IPI with Bax PMID:15383280; IPI with UniProtKB:Q6PFR5 PMID:16249178
- Nono: enables, IPI with UniProtKB:Q96A23 PMID:12522145; IPI with Rara (has input Rara) PMID:18495661; IPI with Uhmk1 PMID:19015237; IPI with Per1 PMID:22966205; 3 more
- Nop10: enables, IPI with Hmbox1 (part of telomerase activity; part of telomere maintenance via telomerase) PMID:23685356
- Nop53: enables, IPI with Rpl11 PMID:21804542
- Nos1: enables, IPI with UniProtKB:P23634 (occurs in heart) PMID:17242280; IPI with Slc6a4 PMID:17452640; IPI with Ptgs2 PMID:18650379; IPI with Nos1ap (occurs in heart) PMID:19800018; 1 more
- Nos2: enables, IPI with UniProtKB:P07900 PMID:12855682; IPI with UniProtKB:Q76LV2 PMID:12855682; IPI with Actn4 (has input Actn4) PMID:12960352; IPI with UniProtKB:P35354 PMID:16373578; 5 more
- Nos3: enables, IPI with Ass1 PMID:22081021
- Nostrin: enables, IPI with Dab2 PMID:15596140
- Notch1: enables, IPI with Jag1 PMID:10551863; IPI with Dll1 PMID:10958687; IPI with UniProtKB:P48745 PMID:12050162; IPI with Dll1 (has input Dll1) PMID:15574878; 27 more
- Notch2: enables, IPI with Jag1 PMID:10551863; IPI with Dll1, Jag1, Jag2 PMID:10958687; IPI with Dll1 PMID:12496659; IPI with Jag2 PMID:12496659; 6 more
- Notch3: enables, IPI with Jag1 PMID:10551863; IPI with UniProtKB:Q77CA8 PMID:21191019; IPI with Rbpj (has input Rbpj) PMID:9111338
- Notch4 (notch 4): enables, IPI with Dll4 (has input Dll4) PMID:20947685; IPI with Egfl7 (has input Egfl7) PMID:20947685; IPI with Rbpj (has input Rbpj) PMID:9111338; IPI with UniProtKB:Q93794 PMID:9389650
- Nova1: enables, IPI with Ptbp2 (has input Ptbp2) PMID:10829067
- Nox3: enables, IPI with UniProtKB:P13498 PMID:17140397
- Noxo1: enables, IPI with UniProtKB:P13498 PMID:17140397
- Npas1: enables, IPI with Arnt (has input Arnt) PMID:27782878; IPI with Arnt PMID:27782878
- Npas2: enables, IPI with Ep300 PMID:14645221
- Npas3: enables, IPI with Arnt (has input Arnt) PMID:27782878; IPI with Arnt PMID:27782878; IPI with Scx PMID:7743923
- Npas4: enables, IPI with Arnt2 (has input Arnt2) PMID:14701734; IPI with Arnt2 (has input Arnt2) PMID:27782878; IPI with Arnt PMID:27782878; IPI with Arnt2 PMID:27782878
- Npc1: enables, IPI with Vps4b (has input Vps4b) PMID:16757520; IPI with UniProtKB:P79345 PMID:22065762; IPI with UniProtKB:A0A0F6B1Q8 PMID:34237247
- Npc1l1: enables, IPI with UniProtKB:P21271 PMID:29880681; IPI with Lima1 PMID:29880681
- Nphp1: enables, IPI with Bcar1 PMID:10739664; IPI with Kirrel2 (has input Kirrel2) PMID:20233749; IPI with Kirrel1 (has input Kirrel1) PMID:20233749; IPI with Kirrel3 (has input Kirrel3) PMID:20233749; 3 more
- Nphp3: enables, IPI with Nek8 (occurs in metanephros; has input Nek8) PMID:29395339; IPI with Unc119 (occurs in metanephros; has input Unc119) PMID:29395339
- Nphp4 (nephronophthisis 4 (juvenile) homolog (human)): enables, IPI with Rpgr (has input Rpgr) PMID:20664800; IPI with Rpgrip1l PMID:21565611; IPI with Nphp1 (occurs in bicellular tight junction) PMID:21565611; IPI with Spata7 (occurs in retina) PMID:29899041
- Nphs1: enables, IPI with Cd2ap PMID:11733379; IPI with Nphs2 (has input Nphs2) PMID:11733557; IPI with Trpc6 (has input Trpc6) PMID:15924139; IPI with Kirrel3 (has input Kirrel3) PMID:18752272; 4 more
- Nphs2: enables, IPI with Cd2ap (has input Cd2ap) PMID:11733557; IPI with Nphs1 (has input Nphs1) PMID:11733557; IPI with Trpc6 (has input Trpc6) PMID:15924139
- Npm1: enables, IPI with Eif2ak2 PMID:12882984; IPI with UniProtKB:Q00987 PMID:15144954; IPI with Cdkn2a (has input Cdkn2a) PMID:15485902; IPI with Rps15 (has input Rps15) PMID:15596447; 12 more
- Npm3 (nucleoplasmin 3): enables, IPI with Npm1 (has input Npm1) PMID:15596447
- Nppa: enables, IPI with Nppb PMID:33245046
- Nppb (natriuretic peptide type B): enables, IPI with Nppa PMID:33245046
- Nptn: enables, IPI with Atp2b1, Atp2b4 PMID:28827723
- Nptx2: enables, IPI with Gria4 PMID:38329681
- Nqo1: enables, IPI with Pdlim2 PMID:29934320; IPI with Nfkbiz PMID:29934320
- Nr0b1: enables, IPI with Nr4a1 (occurs in Leydig cell; has input Nr4a1) PMID:15155786; IPI with Pou5f1 PMID:17093407; IPI with Slc8a1 PMID:17093407; IPI with Rif1 PMID:17093407; 8 more
- Nr0b2: enables, IPI with Sirt1 PMID:20375098; IPI with Traf6 (occurs in cytoplasm; occurs in cytosol) PMID:21725320; IPI with Rela (occurs in cytoplasm; occurs in cytosol) PMID:21725320; IPI with Rorc PMID:25212631; 1 more
- Nr1d1: enables, IPI with Per2 PMID:20159955; IPI with Ophn1 PMID:21874017; IPI with Ccar2 PMID:23398316; IPI with Nr0b2 PMID:25212631; 5 more
- Nr1d2: enables, IPI with UniProtKB:Q9HCD5 PMID:11113208; IPI with Irf8 (has input Irf8) PMID:25331958
- Nr1h2: enables, IPI with UniProtKB:Q96EB6 PMID:17936707; IPI with Abca1 (has input Abca1) PMID:23931754; IPI with UniProtKB:B2RY21 PMID:23931754
- Nr1h3 (nuclear receptor subfamily 1, group H, member 3): enables, IPI with UniProtKB:Q96EB6 PMID:17936707; IPI with PR:Q60974 (has input PR:Q60974) PMID:19052228; IPI with Men1 PMID:25962847
- Nr1h4: enables, IPI with Ppargc1a PMID:14729567
- Nr1i2: enables, IPI with Pou1f1 (has input Pou1f1) PMID:11891224; IPI with Cry1 PMID:28751364; IPI with Cry2 PMID:28751364
- Nr1i3: enables, IPI with Ncoa1 (has input Ncoa1) PMID:11891224; IPI with Pou1f1 (has input Pou1f1) PMID:11891224; IPI with PR:Q60974 (has input PR:Q60974) PMID:11891224; IPI with Ppp2r1a (has input Ppp2r1a) PMID:12885400; 6 more
- Nr2c1: enables, IPI with Pias1 PMID:17187077; IPI with Sumo1 PMID:17187077; IPI with Ube2i PMID:17187077; IPI with Pml PMID:17187077; 8 more
- Nr2c2: enables, IPI with Maged1 PMID:19268530
- Nr2e1: enables, IPI with Atn1 (has input Atn1) PMID:16702404; IPI with Hdac3 PMID:17873065; IPI with UniProtKB:Q9Z2V6 PMID:17873065
- Nr2e3: enables, IPI with Crx (has input Crx) PMID:15689355; IPI with Samd7 PMID:28900001
- Nr2f6: enables, IPI with Rasd1 PMID:21247419
- Nr3c1: enables, IPI with Dync1i1 PMID:11751894; IPI with Hsp90ab1 PMID:11751894; IPI with Fkbp4 PMID:11751894; IPI with Fkbp5 PMID:11751894; 12 more
- Nr3c2: enables, IPI with Hsp90ab1 (has input Hsp90ab1) PMID:11809749
- Nr4a1: enables, IPI with Nr4a2 (has input Nr4a2) PMID:10523643; IPI with Ncoa1 (has input Ncoa1) PMID:15155786; IPI with Nr0b1 (has input Nr0b1) PMID:15155786; IPI with Rb1 (has input Rb1) PMID:15701640; 7 more
- Nr4a2: enables, IPI with Nr4a1 (has input Nr4a1) PMID:10523643; IPI with UniProtKB:P22829 PMID:10523643; IPI with Cdkn1c (has input Cdkn1c) PMID:14671317; IPI with Hspa8 (has input Hspa8) PMID:18346207; 11 more
- Nr5a1: enables, IPI with Tbx19 (has input Tbx19) PMID:12651892; IPI with Nfya (has input Nfya) PMID:12730328; IPI with Sox8 (has input Sox8) PMID:12732652; IPI with Sox9 (has input Sox9) PMID:12732652
- Nr6a1: enables, IPI with Ncor2 (has input Ncor2) PMID:11702949; IPI with UniProtKB:Q96RL1 PMID:12080054
- Nradd: enables, IPI with Sort1 PMID:19407813
- Nrap: enables, IPI with UniProtKB:Q9Y490 PMID:10320340; IPI with UniProtKB:Q9ER30 PMID:12692149
- Nrbf2 (nuclear receptor binding factor 2): enables, IPI with Becn1 PMID:24849286; IPI with Atg14 PMID:24849286; IPI with Ccz1 PMID:32160108
- Nrbp1: enables, IPI with Mlf1 PMID:12176995; IPI with Mlf1 (occurs in perinuclear region of cytoplasm) PMID:12176995
- Nrcam: enables, IPI with Dlg4 (has input Dlg4) PMID:16882004; IPI with Dlg1 (has input Dlg1) PMID:16882004; IPI with Dlg4 PMID:16882004; IPI with Dlg1 PMID:16882004; 1 more
- Nrdc: enables, IPI with UniProtKB:P04636 PMID:15809022; IPI with Bace1, Nrg1 PMID:19935654
- Nrep: enables, IPI with Tgfb1 (has input Tgfb1) PMID:14985127; IPI with Tgfb2 (has input Tgfb2) PMID:14985127
- Nrf1 (nuclear respiratory factor 1): enables, IPI with UniProtKB:P56558 PMID:26231763
- Nrg1: enables, IPI with Bace1, Nrdc PMID:19935654
- Nrg3: enables, IPI with UniProtKB:Q15303 PMID:9275162
- Nrip1: enables, IPI with UniProtKB:O15379 PMID:11006275; IPI with Tbl1x (has input Tbl1x) PMID:14980219; IPI with Nr2c1 PMID:17187077; IPI with Nr2c1 PMID:18682553; 2 more
- Nrip2: enables, IPI with Rara (has input Rara) PMID:10860982; IPI with Rorb (has input Rorb) PMID:10860982
- Nrn1: enables, IPI with Nrn1l (has input Nrn1l) PMID:18265009
- Nrn1l: enables, IPI with Nrn1 (has input Nrn1) PMID:18265009
- Nrp1: enables, IPI with Plxna1 (has input Plxna1) PMID:10520994; IPI with Sema3a (has input Sema3a) PMID:15239958; IPI with Sema3c (has input Sema3c) PMID:15239958; IPI with Gipc1 (has input Gipc1) PMID:15978582; 10 more
- Nrp2: enables, IPI with Plxna1 (has input Plxna1) PMID:10520994; IPI with Sema3c (has input Sema3c) PMID:15239958; IPI with Sema3g PMID:16098142
- Nrros: enables, IPI with Cybb PMID:24739962
- Nrxn1 (neurexin I): enables, IPI with UniProtKB:O14522 PMID:19816407; IPI with Cbln2 (has input Cbln2) PMID:21356198; IPI with Cbln4 (has input Cbln4) PMID:21356198; IPI with Cbln1 (has input Cbln1) PMID:21356198; 8 more
- Nrxn2: enables, IPI with Cbln2 (has input Cbln2) PMID:21356198; IPI with Cbln4 (has input Cbln4) PMID:21356198; IPI with Cbln1 (has input Cbln1) PMID:21356198; IPI with Igsf21 PMID:28864826
- Nrxn3: enables, IPI with UniProtKB:O14522 PMID:19816407; IPI with Cbln2 PMID:29782851; IPI with Cbln4 PMID:29782851; IPI with Cbln1 PMID:29782851
- Nsd1: enables, IPI with Zkscan17 (has input Zkscan17) PMID:15169884
- Nsd2: enables, IPI with Nkx2-5 PMID:19483677; IPI with Sall4 PMID:19483677
- Nsf: enables, IPI with Ptpn9 PMID:15322554; IPI with Musk PMID:18272689; IPI with Dlg4 (occurs in postsynaptic density) PMID:19455133; IPI with Lrrk2 PMID:21307259; 2 more
- Nsfl1c (NSFL1 (p97) cofactor (p47)): enables, IPI with Vcp (has input Vcp) PMID:14988733; IPI with Rabl2 (occurs in testis; has input Rabl2) PMID:23055941
- Nsg1: enables, IPI with Stx12 PMID:12070131; IPI with App PMID:21084623
- Nsmce3: enables, IPI with E2f1 (has input E2f1) PMID:14593116; IPI with Ngfr (has input Ngfr) PMID:14593116; IPI with UniProtKB:P08138 PMID:14593116; IPI with E2f1 PMID:14593116
- Nsmf: enables, IPI with UniProtKB:O88751-1 PMID:18303947
- Ntf3: enables, IPI with Ntrk2 (has input Ntrk2) PMID:11684666; IPI with Ntrk3 (has input Ntrk3) PMID:11684666; IPI with Ngfr (has input Ngfr) PMID:11684666
- Ntn1: enables, IPI with Dscam PMID:18585357; IPI with Unc5d (has input Unc5d) PMID:21673655; IPI with App PMID:22685302; IPI with Unc5b PMID:26859457
- Ntn4: enables, IPI with UniProtKB:P02468 PMID:19193855
- Ntng1: enables, IPI with Lrrc4c (has input Lrrc4c) PMID:16980967
- Ntng2: enables, IPI with Lrrc4 (has input Lrrc4) PMID:16980967
- Ntrk1: enables, IPI with Ndn (occurs in dorsal root ganglion; has input Ndn) PMID:16049186; IPI with Ndn (occurs in spinal cord; has input Ndn) PMID:16049186; IPI with Ngfr (occurs in dorsal root ganglion; has input Ngfr) PMID:16049186; IPI with Ngfr (occurs in spinal cord; has input Ngfr) PMID:16049186; 11 more
- Ntrk2: enables, IPI with Trip13 (has input Trip13) PMID:11591653; IPI with Bclaf1 (has input Bclaf1) PMID:11591653; IPI with Ntf3 (has input Ntf3) PMID:11684666; IPI with Shc1 PMID:12367511; 12 more
- Ntrk3: enables, IPI with Ntf3 (has input Ntf3) PMID:11684666; IPI with Dok6 (occurs in cytoplasm; occurs in neuron projection; occurs in plasma membrane) PMID:20565848; IPI with Dok5 (has input Dok5) PMID:23954828; IPI with UniProtKB:P16056 PMID:27086544
- Ntrn4it1: enables, IPI with Wdr82 PMID:35315911
- Nubp1: enables, IPI with PR:Q9QWT9 (has input PR:Q9QWT9) PMID:16638812; IPI with Nubp2 (has input Nubp2) PMID:16638812; IPI with Nubp2 (has input Nubp2) PMID:23028652
- Nubp2: enables, IPI with PR:Q9QWT9 (has input PR:Q9QWT9) PMID:16638812; IPI with Nubp1 (has input Nubp1) PMID:16638812
- Nucleolin: enables, IPI with Fmr1 PMID:10567518; IPI with Mlf1 PMID:12176995; IPI with Gnai3 PMID:15102471; IPI with Rrp1b (has input Rrp1b) PMID:19710015; 5 more
- Nudc: enables, IPI with UniProtKB:P43034 PMID:11163258; IPI with Pafah1b2 PMID:17555748; IPI with Kif5b PMID:20019668; IPI with Rabl2 (occurs in testis; has input Rabl2) PMID:23055941
- Nudt21: enables, IPI with Papola PMID:11716503
- Nufip1 (nuclear FMR1 interacting protein 1): enables, IPI with UniProtKB:Q06787 PMID:10556305
- Numa1: enables, IPI with Khdc3 PMID:25936915
- Numb: enables, IPI with Lnx2 (has input Lnx2) PMID:11922143; IPI with Cdh1 PMID:17174898; IPI with UniProtKB:P43005 PMID:27358480; IPI with Slc1a1 PMID:27358480; 5 more
- Nup50: enables, IPI with Cdkn1b (has input Cdkn1b) PMID:10891500
- Nup58 (nucleoporin 58): enables, IPI with Mapk1 PMID:15102471
- Nup62: enables, IPI with Nr3c1 (occurs in connective tissue cell; has input Nr3c1) PMID:19581287; IPI with Kpnb1 (occurs in connective tissue cell; has input Kpnb1) PMID:19581287; IPI with Osbpl8 (has input Osbpl8) PMID:22683860; IPI with Exoc7 (has input Exoc7) PMID:22683860
- Nup93: enables, IPI with Cfap144 (has input Cfap144) PMID:30279523
- Nupr1: enables, IPI with Ep300 (has input Ep300) PMID:19723804; IPI with Myod1 (has input Myod1) PMID:19723804; IPI with PR:Q61656 (has input PR:Q61656) PMID:19723804
- Nxf1: enables, IPI with Nup62 (has input Nup62) PMID:11579093; IPI with Nxt1 (has input Nxt1) PMID:11579093; IPI with Nxt2 (has input Nxt2) PMID:15820316; IPI with Nxt1 (has input Nxt1) PMID:15820316; 3 more
- Nxf2: enables, IPI with Nxt2 (has input Nxt2) PMID:15820316; IPI with Nxt1 (has input Nxt1) PMID:15820316; IPI with UniProtKB:O15504 PMID:15820316; IPI with UniProtKB:P37198 PMID:15820316
- Nxf3 (nuclear RNA export factor 3): enables, IPI with Nxt2 (has input Nxt2) PMID:15820316; IPI with Nxt1 (has input Nxt1) PMID:15820316
- Nxn: enables, IPI with UniProtKB:P30153 PMID:16764867; IPI with UniProtKB:P67775 PMID:16764867; IPI with UniProtKB:O14640 PMID:19643732; IPI with UniProtKB:Q9UGP8 PMID:21251912; 1 more
- Nxnl1: enables, IPI with Bsg PMID:25957687
- Nxt1: enables, IPI with Nxf1 (has input Nxf1) PMID:11579093; IPI with Nxf2 (has input Nxf2) PMID:15820316; IPI with Nxf3 (has input Nxf3) PMID:15820316; IPI with Nxf1 (has input Nxf1) PMID:15820316
- Nxt2: enables, IPI with Nxf2 (has input Nxf2) PMID:15820316; IPI with Nxf3 (has input Nxf3) PMID:15820316; IPI with Nxf1 (has input Nxf1) PMID:15820316; IPI with Fmr1 PMID:16790844
- Nyap1: enables, IPI with Pik3r2 PMID:21946561; IPI with UniProtKB:P27986 PMID:21946561; IPI with Nckap1 PMID:21946561; IPI with Arhgap26 PMID:21946561; 2 more
- Nyap2: enables, IPI with Pik3r2 PMID:21946561; IPI with Nckap1 PMID:21946561; IPI with Arhgap26 PMID:21946561; IPI with Cyfip1 PMID:21946561; 2 more
- Nyx: enables, IPI with Trpm1, Grm6 PMID:21832182; IPI with Lrit3 PMID:31959619
- Oas1a: enables, IPI with Oas1d (has input Oas1d) PMID:15899864
- Oas1d: enables, IPI with Oas1a (has input Oas1a) PMID:15899864
- Oaz1: enables, IPI with Azin2 (has input Azin2) PMID:16916800; IPI with Azin2 PMID:24967154
- Oaz2 (ornithine decarboxylase antizyme 2): enables, IPI with Azin2 (has input Azin2) PMID:16916800
- Oaz3: enables, IPI with Ggn (has input Ggn) PMID:15642376; IPI with Azin2 (has input Azin2) PMID:16916800; IPI with Azin2 PMID:16916800; IPI with Azin2 PMID:18973822
- Obscn: enables, IPI with Atp1b1 PMID:23392350
- Oc90 (otoconin 90): enables, IPI with Otol1 PMID:20856818; IPI with Otol1 PMID:21655225
- Ociad1 (OCIA domain containing 1): enables, IPI with Stat3 PMID:23972987
- Ocln: enables, IPI with Itch (has input Itch) PMID:11782481; IPI with Ildr2 PMID:23239027; IPI with Ildr1 PMID:23239027; IPI with Lsr PMID:23239027
- Odad2: enables, IPI with PR:Q8CEL2 (has input Cfap61) PMID:34792097
- Odf1: enables, IPI with Ccdc42 PMID:31475146; IPI with Mmgt1 (occurs in outer dense fiber) PMID:37371084
- Odf2 (outer dense fiber of sperm tails 2): enables, IPI with Tssk4 PMID:26961893; IPI with Cep128 PMID:30623524; IPI with Akna PMID:30787442; IPI with Ccdc42 PMID:31475146; 3 more
- Oga: enables, IPI with UniProtKB:P62806 PMID:16356930
- Ogt: enables, IPI with Sin3a (has input Sin3a) PMID:17670746; IPI with Bap1 PMID:22878500; IPI with Tet2 PMID:23222540; IPI with Tet1 PMID:23352454; 1 more
- Olfm1: enables, IPI with Olfm1 (has input Olfm1) PMID:15927402; IPI with Dtnb PMID:17265465; IPI with UniProtKB:P84060 PMID:17265465
- Olfm2: enables, IPI with PR:P23819 (has input PR:P23819) PMID:25218043
- Olfm3: enables, IPI with Myoc (has input Myoc) PMID:12019210
- Olfm4: enables, IPI with Nod1 (has input Nod1) PMID:20534456; IPI with PR:Q8K3Z0 (has input PR:Q8K3Z0) PMID:20534456
- Olig1: enables, IPI with Id2 (occurs in cytoplasm) PMID:15280210; IPI with Id4 (occurs in cytoplasm) PMID:15280210
- Olig2: enables, IPI with Nkx2-2 (has input Nkx2-2) PMID:14573534; IPI with Id2 (occurs in cytoplasm) PMID:15280210; IPI with Id4 (occurs in cytoplasm) PMID:15280210; IPI with Neurog2 (has input Neurog2) PMID:15655114; 1 more
- Ooep: enables, IPI with Nlrp5 (has input Nlrp5) PMID:18804437; IPI with Tle6 (has input Tle6) PMID:18804437; IPI with Nlrp5, Tle6 PMID:28992324; IPI with Blm PMID:29125140; 5 more
- Oog1: enables, IPI with Ralgds (occurs in nucleus) PMID:16580637
- Opa1: enables, IPI with Chchd3 PMID:21081504; IPI with Rcc1l PMID:28746876
- Ophn1: enables, IPI with Dnm1 (has input Dnm1) PMID:19481455; IPI with Sh3gl2 (has input Sh3gl2) PMID:19481455; IPI with UniProtKB:P20393 PMID:21874017; IPI with Nr1d1 PMID:21874017
- Opn1mw: enables, IPI with Arr3 PMID:12853434; IPI with Ift20 (has input Ift20) PMID:21307337
- Opn1sw: enables, IPI with Arr3 PMID:12853434
- Oprd1: enables, IPI with Rtp4 PMID:18836069
- Oprm1: enables, IPI with UniProtKB:P04899 PMID:18599439; IPI with UniProtKB:P63092-2 PMID:22177524; IPI with Grpr (occurs in basement membrane; occurs in membrane) PMID:22000021
- Optn: enables, IPI with Pkd2 (has input Pkd2) PMID:15607428; IPI with Tnfrsf1a (has input Tnfrsf1a) PMID:17702576; IPI with Ripk1 (has input Ripk1) PMID:17702576
- Orai1: enables, IPI with Stim1 (has input Stim1) PMID:17343823; IPI with Atp2c2 (occurs in mammary gland; has input Atp2c2) PMID:23840669
